Transcription factor: NR2F2 (nuclear receptor subfamily 2 group F member 2)
Organism: Homo sapiens
Source: UniBind robust binding sites (part 1 of 3)
Method: ChIP-seq peaks with a well-placed motif match, within 1000 bases of a transcription start site; from most of the collection's experiments

Genes with a site, most supported first (9022):
C1orf174 LINC01134 BSDC1 MED8 SZT2 ARNT TMEM9 SKIDA1 AL358780.1 COMMD3 COMMD3-BMI1 TAF6L AP001160.2 MRPL11 INTS4 HIKESHI CENATAC ENSG00000255121 ITFG2 ITFG2-AS1 ENSG00000258325 HDAC7 CAND1 CNOT2 PRANCR
NR2C1 ATP11A ENSG00000274922 UPF3A TMED10 AL691403.2 PDE8A ZNF764 SRCAP SRCAP-AS1 ENSG00000288748 ENSG00000288929 SMARCD2 DUS1L POLRMT SBNO2 SGTA NCLN TRIP10 GPR108 MRPL4 NR2F6 PAK4 TOMM40 ENSG00000267282
ENSG00000279407 ZNF446 AC012313.7 GCC2 LINC02478 FASTKD1 USP37 CNOT9 HM13-AS1 TTI1 RPRD1B AL357033.3 ARFRP1 ZGPAT ENSG00000273154 MIR99AHG TBC1D22A TRCR1 CCDC174 NR2C2 FGD5-AS1 TOMM70 LNP1 TPRA1 PCGF3
NFXL1 MRPL36 NDUFS6 FCHO2 ENSG00000272081 PJA2 RANBP17 MGAT1 ENSG00000280161 CCN2 LINC01013 SHPRH HUS1 BAZ1B TMEM120A SLC45A4 TRIM62 RPS8 AL592166.1 SNORD55 DYNLT4 ENSG00000290041 AL450468.2 SHC1 CKS1B
ARHGEF2 ARHGEF2-AS1 TAGLN2 ZC3H11A ZBED6 ENSG00000258082 ENSG00000289994 NRP1 SEC24C LOC124902453 CHCHD1 ENSG00000288823 ARMH3 BCCIP UROS SMPD1 ALKBH3-AS1 AC087521.3 STX3 GANAB SIPA1 RELT POLD3 PICALM TMEM135
PRDM10 PRDM10-DT ATF7IP TMBIM6 PPM1H Y_RNA RASSF3 ENSG00000257725 UQCC6 RFC5 WSB2 SAP18 LOC124900339 ENSG00000226519 SMIM2-AS1 FNDC3A KLHL28 TOGARAM1 ENSG00000259409 AC051619.6 ARPP19 THSD4 CT62 ARL6IP1 ENSG00000260342
COQ7 COQ7-DT SH2B1 AC133550.3 MIR3935 IST1 PMP22 VTN TRAF4 MSL1 NAGLU ENSG00000266929 DUSP3 GPATCH8 WDR7 TXNL1 STK11 SHFL ZNF44 MPV17L2 SDHAF1 YIF1B SNRPA ACTMAP ERCC1
MIR3190 MIR3191 ACP4 UBE2M ENSG00000267858 ENSG00000269032 CIB4 BABAM2 RBKS VRK2 AC068193.1 SMYD5 TSLIG2 ENSG00000272994 ENSG00000237753 HNMT ARL6IP6 PRPF40A TANK ENSG00000224467 AC068196.1 TYW5 MAIP1 NDUFS1 EEF1B2
TRIP12 FBXO36 PKIG ACOT8 ZSWIM3 LINC01270 TRAPPC10 ENSG00000288842 BCL2L13 TRMT2A RANBP1 P2RX6 ENSG00000284130 AP1B1 ENSG00000290778 FBLN1 CHKB CHKB-DT ENSG00000251322 AZI2 ZCWPW2 ENSG00000283563 GOLGA4 GOLGA4-AS1 AC099541.1
CCDC71 TWF2-DT TWF2 ATP6V1A NAA50 ZBTB20 B4GALT4 COX17 N4BP2 ENSG00000289761 POLR2B RPL31P24 LOC105377366 MFSD8 ABHD18 ZNF827 CYP4V2 FLJ38576 TARS1 ENSG00000249572 MRPS30 MRPS30-DT AC026726.1 LUCAT1 CTNNA1
CSNK1A1 GMNN ZNF76 ENSG00000231881 GCLC LMBRD1 IBTK PHACTR2 EPM2A AL023806.1 FBXO30 EPM2A-DT WTAP ENSG00000286805 TTYH3 AC072054.1 COXFA4 AC007029.1 UPP1 CCDC146 ENSG00000214439 ENSG00000291121 SRI ENSG00000231170 LINC-PINT
PRKAG2 ENSG00000290095 MRPS28 TAF2 AP005717.2 PCAT2 EXOSC4 AC109322.1 ENSG00000290230 BNC2 ABHD17B C9orf85 ENSG00000289123 AL133477.3 CDC26 EHMT1 ARRDC1-AS1 ENSG00000236751 ENSG00000289870 LINC02243 ENSG00000289914 H6PD CASP9 UBR4 EMC1-AS1
ECE1 ZBTB40 ID3 SYF2 AL031432.4 RPS6KA1 ARID1A ENSG00000290006 TAF12 AL360012.1 RNU11 SMIM12 CAP1 ERI3 TMEM53 ARMH1 LOC101926907 NFIA NFIA-AS1 SPATA1 GNG5 CDC14A SORT1 KCNC4 KCNC4-DT
WARS2 WARS2-AS1 ADAMTSL4 LYSMD1 ENSG00000163156 ZNF687 ZNF687-AS1 DENND4B ENSG00000289935 RIT1 DEDD AL592295.4 AL592295.5 UAP1 ENSG00000259788 PBX1-AS1 RABGAP1L CACYBP LOC105371622 ANGPTL1 CSRP1 PPP1R12B CD46 RNU5A-8P NEK2
NEK2-DT KCTD3 DISP1 ACBD3 ENSG00000233117 ENSG00000235410 ENSG00000237797 NCOA4 MAPK8 ARID5B AIFM2 BMPR1A AC067750.1 IFIT3 AL358613.2 NT5C2 ADD3 ADD3-AS1 RAB11FIP2 CASC2 CD151 TSPAN4 ZNF214 NLRP14 LINC02709
SBF2-AS1 SBF2 ENSG00000254554 ENSG00000255007 AC018410.2 LPXN LINC02739 ENSG00000255139 FADS3 COX8A ENSG00000256100 ESRRA RASGRP2 ENSG00000290057 NEAT1 ENSG00000278144 ENSG00000278050 TALAM1 SYT12 GRK2 RNF121 XNDC1N XNDC1N-ZNF705EP-ALG1L9P SIK3 AP000936.1
USP2-AS1 NINJ2 RN7SL391P IFFO1 BORCS5 LOH12CR2 APOLD1 ENSG00000255968 CCNT1 TMT1A ENSG00000289695 AC008121.2 SLC11A2 DDIT3 LOC128125814 CTDSP2 MDM2 METTL25 CCDC59 SOCS2 SNRPF SNRPF-DT CHPT1 DRC10 TPCN1
RBM19 LINC02985 KMT5A PUS1 ENSG00000255992 EP400P1 MPHOSPH8 LINC02343 RN7SKP2 FGF14-IT1 FGF14-AS2 ANKRD10 AL442128.2 ZNF219 OXA1L OXA1L-DT SLC7A8 SDR39U1 ENSG00000258744 ENSG00000214900 FRMD6 ENSG00000258537 LINC00216 MIR4708 RAD51B
ACYP1 ZC2HC1C IRF2BPL AC007686.3 LINC02289 STON2 NRDE2 EXOC3L4 ENSG00000258748 ENSG00000289840 ENSG00000279409 EXD1 CHP1 LINC03065 ZWILCH RPL4 PKM EFL1 ABHD2 AC013565.3 CHD2 MIR3175 LYSMD4 WFIKKN1 GFER
TNFRSF12A ZNF263 POLR3E ENSG00000198106 ENSG00000289029 YPEL3 BCKDK DNAJA2 DNAJA2-DT CHD9 AC027682.4 LOC105371354 MAF MBTPS1 ENSG00000260018 CLUH AC005696.1 PFN1 CAMTA2 AC004771.3 WRAP53 TP53 CHD3 TOM1L2 KRT36
EIF1 RPL27 TMEM101 ACBD4 AC068234.3 AC005920.1 AC005920.3 CUEDC1 VEZF1 ENSG00000280233 ENSG00000227036 SEPTIN9 LOC112268198 TMC6 CYTH1 MAFG MYL12B MYL12-AS1 TGIF1 ENSG00000262001 DLGAP1-AS6 NAPG ENSG00000289867 MBD2 AC064801.1
TMEM259 ARHGAP45 CIRBP NDUFS7 ENSG00000288906 AC005339.1 MIR7-3HG MIR7-3 ALKBH7 ENSG00000267082 CCDC159 ADGRE5 HACL2 PDE4C LINC00662 LINC02987 CEACAM16-AS1 DMPK AC008403.3 PRMT1 ZNF787 SH3YL1 ENSG00000233684 ID2-AS1 LOC100506405
LAPTM4A ENSG00000223734 APOB DNAJC27 DNAJC27-AS1 SELENOI ADGRF3 ZNF513 ENSG00000227028 EPAS1 MTIF2 VPS54 TIMCC AC022201.2 BOLA3 BOLA3-DT AUP1 HTRA2 ST3GAL5 ENSG00000232504 EIF2AK3 EIF2AK3-DT FAHD2A MIR4435-2HG PLEKHB2
LINC01818 ATP5MC3 NFE2L2 INPP1 HSPE1 HSPD1 HSPE1-MOB4 KLF7 MIR7845 TNS1 PNKD SPEG AP5S1 GPCPD1 SNAP25 SNAP25-AS1 AHCY ZHX3 AP001172.2 VPS26C AP001412.1 PDXK CSTB POFUT2 ENSG00000223768
PPIL2 KIAA1671 ZNRF3-AS1 Z82244.1 TRIOBP TEF POLDIP3 Z93241.1 RNU12 BX539320.1 MIR6821 MOV10L1 KLHL25P1 CLASP2 ENSG00000252409 CDC25A COL7A1 ARIH2 ARIH2OS RBM6 ABHD14B ENSG00000272762 ENSG00000174840 AC092418.2 SLC25A26
SUCLG2 SUCLG2-DT FOXP1 GBE1 ADGRG7 PHLDB2 AC117509.1 AC026341.1 ENSG00000288896 TIMMDC1 ENSG00000272662 ENSG00000240875 LINC02026 SH3BP2 WDR1 SMIM20 RNU7-11P ENSG00000205794 TXK AFF1 C4orf36 FAM13A AC004069.1 RPL34 RPL34-DT
USP53 ENSG00000178636 TBC1D9 ENSG00000273472 SMARCA5 ENSG00000245112 AC097372.1 RPS3A TRIM23 TRAPPC13 SHLD3 TILRLS ZFYVE16 ENSG00000289317 TMEM161B TMEM161B-DT GIN1 PPIP5K2 ENSG00000197536 ENSG00000283782 ENSG00000280104 ENSG00000280987 SNHG4 TMCO6 RPS14
ENSG00000254333 GM2A MAT2B LINC01366 LINC01484 MGAT4B AC008443.9 SERPINB1 ENSG00000230438 RPS25P7 GFOD1 SIRT5 NOL7 ENSG00000261071 AL160400.1 SKIC2 NELFE DAAM2-AS1 MOCS1 TUBBP9 FRS3 PRICKLE4 MRPL2 KLC4 ZNF318
ENSG00000287055 COX7A2 HMGN3 HMGN3-AS1 CYB5R4 AFG1L ENSG00000287044 ENSG00000236347 ENSG00000228624 ENSG00000218180 IFNGR1 ABRACL ENSG00000234147 RNU6-813P AL135910.1 TBP AIMP2 PMS2 SNORA63 AC006482.1 KBTBD2 POLM TMEM248 PCOLCE SERPINE1
AASS ENSG00000234418 CREB3L2-AS1 MRPS33 ENSG00000288985 DLC1 AP006248.6 PSD3-AS1 INTS10 SORBS3 INTS9 HMBOX1 AC124067.4 ENSG00000289853 THAP1 ENSG00000286837 SULF1 PEX2 ENSG00000288756 WWP1 YWHAZ PTK2 PLEC TTC39B ENSG00000277653
DNAJB5 DNAJB5-DT TLN1 TMEM8B HINT2 ISCA1 SEC61B ALG2 HSDL2 GOLGA2 SWI5 GPR107 ENSG00000289226 FUBP3 SETX REXO4 NACC2 NOTCH1 NALT1 SLC25A6 AC003685.1 TBL1X CCDC120 ZMAT1 SLC25A53
THOC2 IKBKG MRPL20 CDK11A ENSG00000227775 NADK ARHGEF16 EEF1DP6 KCNAB2 AL354956.1 MTHFR MIIP LINC02766 SZRD1 RNU1-2 ENSG00000158747 MICOS10 MICOS10-DT ENSG00000270136 ZNF436 LYPLA2 CLIC4 PHACTR4 SPOCD1 PTP4A2
LOC128031832 TSSK3 FAM229A AK2 ENSG00000279179 CLSPN MRPS15 ENSG00000235549 AKIRIN1 MACF1 LOC130932201 CTPS1 FOXJ3 HYI HYI-AS1 DMAP1 ENSG00000291138 EPS15 MAGOH MAGOH-DT ENSG00000260971 AK4 SLC35D1 GADD45A ZRANB2-DT
ACADM ENSG00000230863 MIGA1 RNA5SP21 HS2ST1 PALMD ENSG00000227832 AHCYL1 CEPT1 DRAM2 RNVU1-19 AC253572.2 NBPF20 RNVU1-31 LIX1L-AS1 RBM8A ENSG00000280778 ENSG00000289565 RNVU1-6 ENSG00000233396 AC239799.2 RNVU1-27 AL590133.1 MIR554 THEM4
S100A16 ILF2 RXFP4 MIR9-1HG ENSG00000289593 AL590666.3 CRABP2 AL590666.1 SNHG28 LOC124904434 NDUFS2 LRRC52-AS1 UCK2 DNM3 RGL1 ARPC5 GS1-204I12.4 TPR ODR4 KIF21B AL358473.1 ELF3 ENSG00000234678 SNRPE CD34
DTL INTS7 MTARC1 ENSG00000227925 TAF1A TAF1A-AS1 CAPN2 AC099066.1 RAB4A RAB4A-AS1 LINC01132 LYST LGALS8 WDR37 IDI1 TASOR2 GDI2 CDC123 NUDT5 RNU6ATAC39P MEIG1 CACNB2 PIP4K2A ENSG00000279819 KIAA1217
ACBD5 ENSG00000288874 AL359546.1 ENSG00000289412 ARHGAP12 ENSG00000217094 LINC00838 SNORD3J ENSG00000226808 TMEM26 TMEM26-AS1 ADO AC022387.2 SIRT1 TET1 PPP3CB PPP3CB-AS1 KAT6B ANXA11 PRXL2A SNCG MIR107 EXOC6 FRA10AC1 GOT1
GOT1-DT HIF1AN SEMA4G GBF1 BORCS7 ENSG00000270316 AL358790.1 GSTO1 ACSL5 ABLIM1 SFXN4 RNU6-728P PLEKHA1 EDRF1-DT PRAP1 DEAF1 EPS8L2 CRACR2B AP2A2 PRADX CTSD AC107884.2 PPFIBP2 LINC02547 AC124276.1
ENSG00000255400 MICAL2 AC009806.1 UEVLD NAV2 BBOX1 METTL15 CD59 ENSG00000284969 SLC1A2 PEX16 ZNF408 ARHGAP1 F2 SERPING1 ZFP91 ENSG00000255073 FAM111A AP001458.1 EML3 ROM1 ZFTA NAA40 FKBP2 LOC114841035
ATG2A SLC25A45 ENSG00000279243 ENSG00000290061 MIR4690 CST6 RIN1 TCIRG1 ENSG00000289908 PPP6R3 ENSG00000260877 P2RY6 RAB30 AP000893.2 CREBZF SYTL2 ENSG00000245552 YAP1 BIRC2 ENSG00000288833 MSANTD4 TIMM8B SDHD ENSG00000255292 TTC12
TTC12-DT NNMT RBM7 C11orf71 ENSG00000255663 AP003174.1 APOA5 APOC3 ENSG00000235910 ARCN1 AP004609.1 DPAGT1 ENSG00000289124 LOC124900316 TRIM29 ARHGEF12 JHY AP001775.2 KDM5A CCDC77 ENSG00000256837 MLF2 PTMS A2M ETV6
LRP6 EMP1 EPS8 PIK3C2G KCNJ8 AC008250.2 AC087239.1 ENSG00000289928 ENSG00000256372 ENSG00000273015 SCAF11 ENSG00000289046 AC117498.1 LIMA1 ACVRL1 AC025259.1 OR7E47P AC068888.2 TNS2 IGFBP6 SOAT2 MYG1 AAAS HOXC10 ENSG00000251151
ENSG00000273049 SCAT2 RAB5B IKZF4 PA2G4 AC034102.7 CS ENSG00000257303 PAN2 HSD17B6 PRIM1 GNS TBC1D30 ENSG00000288591 AC073530.1 CAPS2 ENSG00000257956 AC073655.2 ENSG00000285030 AC007656.4 BLTP3B BLTP3B-DT DRAM1 SSH1 ENSG00000257359
TAOK3 RPS20P31 SIRT4 AC084018.1 CLIP1 ENSG00000289831 ENSG00000280138 MPHOSPH9 MTRFR SBNO1-AS1 RPL27P12 ENSG00000280311 ZNF268 LINC00327 PARP4 ENSG00000218198 LNX2 HMGB1 TEX26-AS2 Metazoa_SRP ENSG00000279025 SUCLA2 NUDT15 AL353660.1 LINC01038
MIR623 PCCA ENSG00000274605 AL163534.1 MIR8073 COL4A2-AS1 PRECSIT ADPRHL1 TMEM255B ENSG00000260910 CCNB1IP1 PARP2 AL355075.4 RPPH1 METTL17 NDRG2 ENSG00000259068 NRL RNU6-7 AL161665.2 AL136298.1 AL161851.2 SPTSSA PPP2R3C PRORP
ENSG00000258790 NFKBIA ENSG00000257720 PNN PNN-AS1 ENSG00000258694 ENSG00000258503 JKAMP L3HYPDH PCNX4 PCNX4-DT SIX1 GPX2 SUSD6 DPF3 RBM25 DNAL1 PTGR2 ENSG00000258653 COQ6 FAM161B ABCD4 FLVCR2 CEP128 CPSF2
NDUFB1 AL390254.1 BDKRB1 ENSG00000271198 ENSG00000259023 KLC1 ZFYVE21 XRCC3 SIVA1 CRIP1 ENSG00000257341 UBE3A LINC02352 EMC4 AQR THBS1 ENSG00000259521 INO80 TRIM69 SHF TMOD3 PRTG TCF12 MINDY2 MINDY2-DT
CIAO2A SLC51B CLPX RNU5B-1 DENND4A SMAD6 SMAD3 ENSG00000259191 AC026583.1 ENSG00000275527 CYP1A1 PPCDC NRG4 RCN2 AC090181.2 LOC105370906 AC090260.1 MESD SAXO2 UBE2Q2P1 LINC00933 AKAP13 RNU7-195P SEMA4B GDPGP1
CIB1 ENSG00000284626 ENSG00000259702 AC012409.4 NR2F2-AS1 NR2F2 ENSG00000259579 MPG MIR5587 UBE2I AC120498.9 UNKL AC005606.1 MLST8 PAM16 ENSG00000140650 TMEM186 AC012178.1 ENSG00000261617 EMP2 SOCS1 ZC3H7A GSPT1 AC010333.3 ENSG00000260430
AC099518.6 USP31 AC133552.5 IL4R AC106739.1 RABEP2 TBX6 TBC1D10B ENSG00000280137 ZNF747 ZNF747-DT ENSG00000261459 ZNF629 MIR762HG MIR4519 CTF1 FBXL19 FBXL19-AS1 MMP2 ADGRG1 MMP15 LINC02126 ENSG00000260851 RIPOR1 AC027682.5
CTCF LOC100505942 ENSG00000262962 NQO1 NQO1-DT ENSG00000260156 TAT-AS1 ZFHX3 VN2R10P LINC01229 PKD1L2 ENSG00000280182 AC025280.1 LINC02139 GSE1 MIR6775 CYBA CBFA2T3 RPH3AL ENSG00000262294 CRK MYO1C RILP ENSG00000280333 MNT
ASPA CTNS SHPK ENSG00000262304 ENSG00000263312 GABARAP PER1 VAMP2 RANGRF SLC25A35 CCDC42 SNHG29 ENSG00000277108 MED9 PEMT ENSG00000274836 DRC3 ALDH3A2 AKAP10 DHRS7B ALDOC SPAG5 ENSG00000227543 RAB34 CORO6
ENSG00000263370 ENSG00000278977 MLLT6 AC006449.2 PNMT MIEN1 ORMDL3 LRRC3C AC090844.2 KRT13 AOC4P VAT1 ENSG00000279602 CCDC43 ENSG00000279879 ENSG00000233483 ENSG00000267278 ENSG00000263293 SCRN2 SP2 ENSG00000264920 HOXB3 ITGA3 PICART1 AC005920.4
MSI2 AC015813.1 SEPTIN4-AS1 ENSG00000290039 MIR4729 RNU6-450P PPM1D MRC2 LOC107985020 AC080038.2 MARCHF10-AS1 DDX5 CEP95 ENSG00000271779 RN7SL622P PRKAR1A ABCA6 RAB37 MXRA7 JMJD6 METTL23 AC111182.2 LINC01987 TK1 AFMID
TIMP2 AC139149.1 ARHGDIA ENSG00000262352 ENSG00000266575 ENSG00000177337 AFG3L2 ENSG00000265758 DTNA ELP2 SLC39A6 ENSG00000288917 SIGLEC15 TCF4 ATP8B1-AS1 ENSG00000224161 LINC01909 CYB5A AC090398.2 MADCAM1 ENSG00000267530 LOC101928450 RNU6-2 MIDN SPPL2B
LSM7 TLE6 TJP3 CHAF1A LRG1 ENSG00000267385 DPP9 NDUFA11 VMAC ENSG00000267314 C3 TIMM44 AC010336.8 ELAVL1 ENSG00000289255 AC022146.2 RAB11B MIR4999 RAB11B-AS1 ZNF317 AC020931.1 ICAM1 KEAP1 CDKN2D MIR199A1
KANK2 ECSIT ZNF823 ENSG00000196826 ZNF564 GCDH PALM3 ENSG00000266913 DNAJB1 NDUFB7 CIB3 DDA1 ENSG00000273654 GDF15 ZNF506 ENSG00000267581 ZNF43 ZNF681 PLEKHF1 KCTD15 LSM14A ZNF181 AC020910.5 HPN HSPB6
PROSER3 ZNF529 ZNF529-AS1 ZNF790-AS1 ZNF875 SIRT2 NFKBIB PLEKHG2 ITPKC COQ8B GSK3A ENSG00000279539 ERF ENSG00000268643 ENSG00000213904 ETHE1 ZNF234 ENSG00000289428 ENSG00000252200 EML2 PRKD2 ENSG00000278999 TPRX2 SYNGR4 TMEM143
DBP HSD17B14 C19orf73 TRPM4 POLD1 ENSG00000142539 ETFB ZNF320 MYADM PTPRH SBK3 U2AF2 ZSCAN5A ZSCAN5A-AS1 ZNF551 ENSG00000269026 RSAD2 CMPK2 U91324.1 ID2 ENSG00000242136 HPCAL1 LOC101929691 AC092687.2 ATP6V1C2
ROCK2 AC010745.4 SMC6 GEN1 AC023137.1 DTNB AC104695.4 RNA5SP89 TRMT61B RASGRP3 CDC42EP3 RNU6-951P LRPPRC ENSG00000288707 TTC7A AC093732.2 FBXO11 ACYP2 REL REL-DT AC092155.1 VTRNA2-2P LINC03050 AAK1 PCBP1
PCBP1-AS1 MCEE MPHOSPH10 MTHFD2 LBX2 LBX2-AS1 SUCLG1 ENSG00000289076 VAMP5 MRPL35 KDM3A IGKC MGAT4A NPAS2 ENSG00000289077 AC092168.2 FHL2 LIMS1 AC017002.6 SLC20A1 PAX8 LINC01101 ENSG00000230992 CCNT2 ENSG00000224043
KYNU LOC105373682 RND3 RBM43 ENSG00000234272 PKP4 CCDC148 WDSUB1 BAZ2B BAZ2B-AS1 CSRNP3 TTC21B NOSTRIN ALDH7A1P2 CHRNA1 AC079305.1 TFPI ASNSD1 ASDURF ENSG00000286165 IDH1 PIKFYVE ENSG00000233143 DIRC3 CTDSP1
AC021016.3 DNPEP LOC105373888 ACSL3 ENSG00000234193 EFHD1 AGXT SDCBP2 ZNF343 ENSG00000256566 ENSG00000241690 C20orf141 PCNA CDS2 SLX4IP CFAP61 CRNKL1 ENSG00000279322 ASXL1 XPOTP1 EPB41L1 AL109614.1 LBP LPIN3 ENSG00000283142
LOC101929863 ZSWIM1 CTSA NEURL2 ZNF335 MMP9 LOC100131496 ENSG00000289895 SULF2 SLC9A8 AL161937.1 LINC01275 RIPOR3-AS1 AURKA CSTF1 PCK1 CTSZ FAM217B ENSG00000228340 ADRM1 OGFR OGFR-AS1 BIRC7 UCKL1 ZNF512B
AJ009632.2 CXADR AP001442.1 MAP3K7CL RUNX1-AS1 ENSG00000234703 SETD4 ENSG00000236677 CLDN14-AS1 ENSG00000289221 ENSG00000205622 ENSG00000289445 ENSG00000227702 ENSG00000288593 LSS MCM3AP-AS1 DIP2A ENSG00000289421 ZDHHC8 LRRC75B HPS4 SRRD TPST2 KREMEN1 NF2
ASCC2 AC003681.1 RNU6-1128P Z95114.4 MYH9 MPST ENSG00000287236 PLA2G6 TNRC6B SREBF2 NDUFA6 NDUFA6-DT AL021878.2 PACSIN2 LOC730668 LOC124905134 EDEM1 AC026202.3 THUMPD3 AC026191.1 PPARG ANKRD28 RFTN1 NKIRAS1 LOC105377035
HIGD1A ENSG00000280571 CCRL2 CCR5AS QARS1 C3orf62 RHOA TCTA ENSG00000290318 MON1A AC096920.1 ALAS1 GLYCTK PHF7 STAB1 CFAP20DC ENSG00000243295 PDZRN3-AS1 FILIP1L ENSG00000184220 NFKBIZ GRAMD1C AC092468.1 MYLK DAGARR
ZNF148 ENSG00000289324 GATA2 HMCES AC137695.3 TMCC1 DNAJC13 DBR1 CHST2 PLSCR1 HLTF HLTF-AS1 TM4SF4 MBNL1 MBNL1-AS1 ENSG00000230457 MFSD1 AC080013.5 IQCJ-SCHIP1 AC092943.2 GOLIM4 AC069243.1 SKIL NAALADL2 LINC00578
FXR1 MCF2L2 AP2M1 LOC107986163 ENSG00000197099 ENSG00000280270 ENSG00000229155 LINC02028 LOC102724877 ENSG00000289385 MELTF ZNF141 ENSG00000251535 AC079140.6 AL121796.1 TBC1D14 SH3TC1 PGCKA1 RBM47 DCUN1D4 PRKG2-AS1 SEC31A THAP9 THAP9-AS1 LOC105377329
MMRN1 UBE2D3 CISD2 CXXC4-AS1 AC096577.1 ELOVL6 ENSG00000288685 TRPC3-AS1 AC133530.1 LOC101927259 AC078850.2 C4orf33 MGST2 ENSG00000290022 GAB1 AC097450.1 LRBA PDGFC ENSG00000250622 GASK1B ETFDH C4orf46 ENSG00000198948 AADAT AC092673.1
LINC02509 WWC2 WWC2-AS2 WWC2-AS1 ACSL1 SLC25A4 LRP2BP ANKRD37 ENSG00000248925 PDCD6 PDCD6-AHRR AC116351.2 LOC107986400 LOC105374629 MTRR FASTKD3 OTULIN OTULIN-DT LOC646012 AMACR ENSG00000289791 RAI14 AGXT2 TTC33 RIMOC1
SELENOP ENSG00000261604 IL6ST IL6ST-DT MIER3 ENSG00000250961 ZBED3-AS1 LOC124901013 TENT2 CCNH MEF2C-AS2 MEF2C AC008592.2 EPB41L4A-AS3 SNCAIP-AS3 LOC105379158 ENSG00000248752 ALDH7A1 C5orf63 ENSG00000279446 LINC01843 BRD8 KIF20A CDC23 EGR1
ENSG00000289267 CTNNA1-AS1 STING1 ENSG00000249689 AC113361.1 ENSG00000283155 ARHGAP26 MIR5197 LARS1 ENSG00000249669 ENSG00000253852 SYNPO CCNG1 ENSG00000254186 AC091820.2 ENSG00000288615 ENSG00000253348 ENSG00000253959 LINC01485 NOP16 HIGD2A FAF2 ENSG00000246334 PRR7 ENSG00000248996
FAM193B ENSG00000272459 RUFY1 LINC01962 ENSG00000250222 EXOC2 ENSG00000271727 NQO2 NQO2-AS1 BLOC1S5 BLOC1S5-TXNDC5 GCNT2 RNU6-1114P LOC105374971 ENSG00000289368 MRS2 TRIM38 H2AC10P H2BC10 ENSG00000290789 PRR3 GNL1 FLOT1 ENSG00000272273 RNF5
AGPAT1 HSD17B8 CDKN1A USP49 VEGFA AL136131.3 LOC105375070 SLC29A1 HSP90AB1 GSTA4 RN7SK BAG2 ENSG00000226803 ENSG00000289911 PHF3 LOC101928516 UBE3D DOP1A ANKRD6 ENSG00000237027 PNISR ENSG00000228506 CCNC PDSS2 ARMC2
TRAF3IP2 LINC02541 CALHM6 SMPDL3A LOC102723341 NCOA7 HINT3 RNF146 EPB41L2 ENPP1 TNFAIP3 ENSG00000237499 LINC02941 UTRN ENSG00000289851 STXBP5-AS1 KATNA1 RAET1E ENSG00000285991 PLEKHG1 ESR1 MIR1273C TMEM181 MRPL18 TCP1
AIRN AL590302.1 RPS6KA2 ENSG00000289838 AL136129.1 PSMB1 AC073957.1 LINC02983 RPA3 UMAD1 ENSG00000283549 PHF14 ETV1 ITGB8 TOMM7 ENSG00000286703 NUP42 ENSG00000288962 HOXA5 FKBP14 AC008080.3 CDK13 ENSG00000259826 OGDH LINC03211
TNS3 GUSB RNU6-313P RABGEF1P1 ENSG00000271064 NSUN5 CCL26 HSPB1 ENSG00000289059 PTPN12 AC003988.1 CFAP69 ENSG00000289836 CLDN12 ENSG00000273299 AKAP9 CDK6-AS1 CASD1 SGCE PEG10 SLC25A13 TECPR1 BRI3 KPNA7 ZKSCAN1
AC073842.1 TRAPPC14 PMS2P1 ENSG00000272752 ENSG00000290682 NYAP1 AC092849.3 MUC12-AS1 MOGAT3 FIS1 PRKRIP1 ENSG00000290830 NAPEPLD SYPL1 HBP1 DUS4L COG5 DUS4L-BCAP29 ENSG00000243243 ENSG00000242588 ENSG00000273270 CPA4 EXOC4 ZYX FAM131B-AS2
ZNF767P ZNF775 AGAP3 ENSG00000278998 ENSG00000225365 DEFB1 CTSB LONRF1 ASAH1 ENSG00000245281 CSGALNACT1 TNFRSF10A TNFRSF10A-DT RPL36AP32 TTI2 SNORD13 AC124067.2 ENSG00000289104 TACC1 KAT6A ENSG00000233858 ENSG00000253455 ENSG00000253702 ENSG00000286878 SDCBP
ENSG00000285971 YTHDF3 ENSG00000270673 AC111149.1 LINC01111 LOC124901966 ZBTB10 WWP1-AS1 RMDN1 RUNX1T1 NDUFAF6 NIPAL2 COX6C AC105328.1 AP000424.2 ENSG00000202360 AP001330.1 AP001208.1 NCALD EBAG9 EBAG9UORF SYBU AC084114.1 ENPP2 DERL1
ZHX1 ENSG00000250727 ZNF572 ENSG00000253111 CASC11 PVT1 ENSG00000278324 ENSG00000289316 ZFAT AC083843.2 ENSG00000289405 DENND3 DENND3-AS1 SACK1H IQANK1 MIR4664 GPT RPL12P25 PLGRKT PLIN2 UBE2R2 UBAP1 STOML2 GBA2 RGP1
ENSG00000236156 ENSG00000289159 ZFAND5 ENSG00000288865 CARNMT1 RFK VPS13A ENSG00000278988 FRMD3 ENSG00000287750 SPIN1 LOC124902204 IPPK MIRLET7A1HG AOPEP AL157936.1 MIR6854 RNF20 PGAP4 TXN RNU6-1013P PRPF4 RGS3 TEX48 TLR4
ENSG00000285082 GSN AL513122.2 RBM18 MRRF MIR181A2HG GAPVD1 SH2D3C AL360268.2 PTPA AL161785.2 ENSG00000179082 LINC01503 LOC124900275 ABL1 LOC128092248 PPP1R26-AS1 MRPS2 PIERCE1 DKFZP434A062 MIR4674 TPRN RNF208 ENSG00000169084 ZBED1
GYG2 VEGFD ACE2 SCML2 BCLAF3 USP9X ARAF ENSG00000289890 RBM3 AC115618.1 SLC35A2 WDR45 ENSG00000288053 CCNB3 ENSG00000270497 UPRT ABCB7 DNAAF6 NUP62CL ENSG00000289923 IL13RA1 FGF13 NSDHL CETN2 ENSG00000225880
LINC01128 ENSG00000230021 ENSG00000272438 ISG15 AL645608.8 RNF223 LINC01342 TNFRSF18 INTS11 CPTP MXRA8 AURKAIP1 GNB1 ENSG00000269896 AL139246.4 TNFRSF14 ENSG00000238164 PRXL2B ENSG00000289610 MIR4251 AL008733.1 ENSG00000227589 SMIM1 LINC01345 ENSG00000233304
NPHP4 ENSG00000285629 RNF207 ENSG00000226944 ICMT ICMT-DT HES2 VAMP3 UTS2 ENSG00000227634 RERE GPR157 RNA5SP40 AL928921.1 CLSTN1 CTNNBIP1 KIF1B PGD MASP2 DISP3 FBXO6 CLCN6 ENSG00000276470 RNU5E-4P MFN2
AL096840.2 DHRS3 ENSG00000288927 PRDM2 FHAD1 AGMAT FBLIM1 ZBTB17 ENSG00000227959 EPHA2 LINC01772 PADI1 MIR3972 RCC2-AS1 ENSG00000225387 KLHDC7A SLC66A1 AKR7A2 ENSG00000240490 ENSG00000226396 TMCO4 PLA2G2E PLA2G5 LOC124903871 HP1BP3
EIF4G3 LINC02596 USP48 ENSG00000283234 ENSG00000285959 ENSG00000285794 ZNF436-AS1 AL109936.2 MDS2 FUCA1 PNRC2 GRHL3 ENSG00000232298 RPL26P8 LDLRAP1 MAN1C1 ENSG00000223624 PAFAH2 CNKSR1 AL512408.1 NR0B2 TENT5B SLC9A1 LOC105376892 AHDC1
XKR8 AL512288.1 GMEB1 YTHDF2 ENSG00000289291 AL357500.1 LINC01778 FABP3 RNU6-40P TINAGL1 ENSG00000229167 AL136115.1 DCDC2B LCK HDAC1 SYNC NHSL3 S100PBP YARS1 HMGB4 GJB3 GPR199P ZMYM1 NCDN KIAA0319L
AGO4 MNMIP1 RSPO1 MANEAL SF3A3 RRAGC RRAGC-DT BMP8A HEYL ENSG00000287743 NFYC ENSG00000272145 RN7SL326P CITED4 AC119677.1 LOC100128362 AL391730.2 SLFNL1 SCMH1 SCMH1-DT AC093151.8 LOC128125817 HIVEP3 ENSG00000287587 GUCA2B
PPIH SVBP C1orf210 AL139289.3 B4GALT2 CCDC24 SNORD46 SNORD38A BTBD19 RNU5E-6P LINC01144 PRDX1 NASP ENSG00000289407 MAST2 ENSG00000227857 POMGNT1 LRRC41 UQCRH TMEM275 MKNK1 MOB3C EFCAB14 CYP4X1 ATP6V0E1P4
BEND5 AGBL4 RNF11 TTC39A TTC39A-AS1 EPS15-AS1 OSBPL9 NRDC RNA5SP48 ZYG11A LOC100652967 CZIB CZIB-DT DIO1 AL357673.2 DHCR24 ENSG00000233203 AC096536.2 PCSK9 MIR4422HG FYB2 C8A TACSTD2 MYSM1 AL136985.2
LINC02777 ENSG00000237352 HSD52 HOOK1 PATJ ENSG00000271200 PGM1 CACHD1 MIER1 SERBP1 AL117353.1 AL513285.1 ENSG00000224493 RNU7-8P RNA5SP22 DNASE2B RPF1 LINC01555 SYDE2 BCL10 ENSG00000223653 AC092807.1 ENSG00000267561 LINC01140 LMO4
PKN2-AS1 LOC128092251 ZNF326 ENSG00000228175 ENSG00000225446 LINC02609 ZNF644 RNU4-59P ENSG00000229052 BCAR3 ENSG00000224093 GCLM CNN3 ENSG00000235501 SNX7 TRMT13 SASS6 DBT ENSG00000230287 AL589990.1 EXTL2 SLC30A7 AC104506.1 DPH5 DPH5-DT
PRMT6 VAV3 SLC25A24 AL359258.2 ENSG00000280186 PRPF38B ENSG00000290126 GPSM2 PSMA5 AL158847.1 RBM15 RBM15-AS1 LAMTOR5 LAMTOR5-AS1 CHI3L2 DENND2D WDR77 ATP5PB C1orf162 RNU6-151P KRT18P57 KCND3 LINC01750 MIR4256 MOV10
RHOC SLC16A1 ENSG00000226419 PHTF1 RSBN1 AL137856.1 DCLRE1B AP4B1 DENND2C SIKE1 NGF-AS1 AL049825.1 NGF SLC22A15 MAB21L3 ATP1A1 IGSF3 TTF2 CD101-AS1 MIR942 TRIM45 SPAG17 LOC105378930 LOC105378933 AL139420.2
RNU1-75P HSD3B1 PHGDH ZNF697 SEC22B NBPF17P RNVU1-15 RNVU1-2A RNVU1-14 AC245014.3 PDZK1 PIAS3 PEX11B GNRHR2 AC243547.2 POLR3GL ANKRD34A HJV LOC124904613 ENSG00000291242 CHD1L LOC128071544 ACP6 RNVU1-7 BOLA1
H2AC20 H2AC21 H2BC21 SF3B4 OTUD7B ENSG00000285554 APH1A C1orf54 RPRD2 ECM1 MIR4257 ENSG00000203804 ENSG00000289457 RPS27AP6 SETDB1 CERS2 ANXA9 MINDY1 PRUNE1 C1orf56 SEMA6C ENSG00000289288 PIP5K1A PI4KB AL391069.3
AL391069.1 SELENBP1 CGN RORC C2CD4D AL450992.2 S100A10 AL450992.1 S100A11 TCHHL1 CRCT1 LCEP1 PGLYRP3 S100A9 S100A6 S100A5 S100A4 S100A2 S100A14 S100A1 S100A13 AL513523.3 GATAD2B LOC101928059 CRTC2
SLC39A1 MIR6737 CREB3L4 AL358472.3 TPM3 ATP8B2 AL162591.2 ADAR PMVK AL451085.1 ENSG00000289103 ZBTB7B EFNA4 EFNA4-EFNA3 THBS3 MTX1 SCAMP3 RUSC1 RUSC1-AS1 ARHGEF2-AS2 SSR2 LOC105371729 LAMTOR2 LMNA MEX3A
PMF1 PMF1-BGLAP TMEM79 SMG5 RHBG MEF2D NAXE AL365181.4 BCAN-AS2 MRPL24 NTRK1 SH2D2A LRRC71 ENSG00000229961 CRPP1 DUSP23 CFAP45 MIR4259 ENSG00000287040 IGSF9 AL121987.1 COPA NCSTN F11R TSTD1
ENSG00000270149 USF1 ENSG00000289121 ENSG00000228917 NECTIN4 KLHDC9 ADAMTS4 APOA2 MPZ AL831711.1 HSPA6 RN7SL466P DUSP12 ATF6 ATF6-DT DDR2 PBX1 AL391001.1 TMCO1 ENSG00000203307 FMO9P POGK TADA1 POU2F1 CD247
AL359962.3 ADCY10 GPR161 LOC101928565 AL031726.2 ATP1B1 SLC19A2 Z99572.1 SCYL3 KIFAP3 FMO4 SRP14P4 METTL13 AL022310.1 TNFSF4 PRDX6-AS1 KLHL20 ZBTB37 GAS5 RABGAP1L-AS1 KIAA0040 COP1 ENSG00000236021 ENSG00000224968 AL136114.1
ENSG00000120341 ENSG00000213058 C1orf220 AL137796.1 RALGPS2 ENSG00000273062 ENSG00000289432 FAM20B SOAT1 ENSG00000227141 TDRD5 ENSG00000229407 QSOX1 XPR1 STX6 IER5 ENSG00000289589 AL355482.1 ENSG00000228918 RGS16 SHCBP1L LAMC1 COLGALT2 C1orf21 AL078645.1
ENSG00000290066 NIBAN1 RNA5SP72 PRG4 ENSG00000228238 ENSG00000232212 RO60 UCHL5 GLRX2 CDC73 CFHR4 CFHR5 RIDAP1 NR5A2 LINC00862 LOC124900414 DDX59 DDX59-AS1 INAVA IGFN1 ENSG00000286600 PHLDA3 CSRP1-AS1 NAV1 LMOD1
ENSG00000232296 ENSG00000235811 LGR6 UBE2T ENSG00000228288 AC098934.4 ENSG00000214796 KLHL12 CYB5R1 ENSG00000224671 ENSG00000288925 BTG2 BTG2-DT PRELP LOC105371689 SOX13 AL592146.2 AL592146.1 ETNK2 ERLNC1 GOLT1A ENSG00000226330 PPP1R15B ENSG00000288934 PIK3C2B
RBBP5 NUAK2 MIR135B CDK18 RNU2-19P NUCKS1 SLC41A1 ENSG00000286619 PM20D1 IKBKE AC244034.2 EIF2D RPS14P1 IL10 IL19 IL20 FCAMR C4BPB MIR205HG MIR205 HHAT RCOR3 AL356310.1 AC096637.1 LPGAT1
LPGAT1-AS1 MIR3122 AL606468.1 AC092803.4 NSL1 TATDN3 LINC00538 GPATCH2 SPATA17 ENSG00000228536 EPRS1 ENSG00000286231 LINC01352 AL445423.1 LINC02817 LOC105372937 DUSP10 LOC124900425 DEGS1 ENSG00000229400 DNAH14 LEFTY3P LINC01703 ENSG00000287627 LOC124904530
JMJD4 SNAP47 LOC105373289 MRPL55 GJC2 TRIM11 AL139288.1 RHOU LINC01682 GALNT2 ENSG00000224407 PGBD5 LOC124904544 COG2 AGT CAPN9 CAPN9-AS1 LOC124904546 GNPAT FSAF1 ENSG00000287450 PCNX2 COA6 COA6-AS1 LINC01354
ENSG00000288760 AL161640.1 LNCATV LINC01348 RPL23AP23 ARID4B GGPS1 GPR137B ERO1B AL359259.1 CHRM3-AS2 KMO CEP170 AL662889.1 ADSS2 COX20 BX323046.2 DRC8 ENSG00000272195 CHCHD4P5 SMYD3 TFB2M CNST ZNF669 ENSG00000286747
LINC02897 ENSG00000196242 SH3BP5L MIR3124 ZNF672 ZMYND11 LARP4B GTPBP4 AL359878.1 LOC124902532 PFKP LINC02669 KLF6 ENSG00000288755 AC025822.2 LINC00703 AC022535.3 ENSG00000291045 ENSG00000288922 CALML5 LOC105376380 ASB13 ENSG00000240180 FBH1 ANKRD16
ENSG00000232807 IL15RA LINC02649 LINC00707 SFMBT2 ITIH2 GATA3-AS1 AL390294.1 AL390835.1 ECHDC3 PROSER2 PHYH FAM107B ACBD7 RPP38 RPP38-DT NMT2 MINDY3 PTER ST8SIA6 HACD1 NSUN6 MIR4675 MLLT10 DNAJC1
ENSG00000279631 MSRB2 ENSG00000286924 ENSG00000277563 ENSG00000279029 APBB1IP PDSS1 SELENOOLP ENSG00000279212 RNU6-490P AL355501.1 LINC02652 TPRKBP1 ENSG00000290014 RNU6-908P SVIL ENSG00000237936 MTPAP MAP3K8 ENSG00000289874 ZNF438 SPTLC1P1 RNU6-1244P CCDC7 ENSG00000286409
ITGB1-DT PARD3 FZD8 MIR4683 ENSG00000287528 PCAT5 AL590730.1 LOC124900298 ENSG00000225355 ZNF248 ENSG00000236514 ZNF37A ENSG00000283930 BMS1 ENSG00000285712 HNRNPF ENSG00000230555 AL450326.3 ZNF485 CAP1P2 ZNF32 CXCL12 DEPP1 ZNF22-AS1 ZNF22
ALOX5 ZFAND4 MSMB GPRIN2 FRMPD2 ENSG00000248682 AC035139.1 TMEM273 HMGB1P50 OGDHL MBL2 ENSG00000289158 UBE2D1 CCDC6 ANK3 AL592430.2 RHOBTB1 LOC107984236 EGR2 ENSG00000237141 SLC25A16 STOX1 HK1 NEUROG3 LOC101929021
FAM241B ENSG00000235645 COL13A1 MACROH2A2 TYSND1 PPA1 NODAL SLC29A3 LOC105378353 ENSG00000231471 OIT3 MRPS16 ENSG00000227540 USP54 SYNPO2L NDST2 ENSG00000272916 ADK DUSP13B VDAC2 COMTD1 ZNF503-AS1 ZNF503 ZNF503-AS2 AC010997.3
AC010997.2 RN7SL284P POLR3A LOC124902568 ZCCHC24 TMEM254 ENSG00000230091 LINC00857 TSPAN14 ENSG00000226659 ENSG00000280134 LOC124902473 RNU1-19P AGAP11 GLUD1 SHLD2 AL138767.1 PAPSS2 RN7SL78P STAMBPL1 ANKRD1 ENSG00000289512 PCGF5 TNKS2 TNKS2-DT
HHEX MYOF AL157396.1 SLC35G1 PLCE1 NOC3L HELLS PAWRP1 PDLIM1 ENTPD1 ZNF518A AC021037.1 TM9SF3 PIK3AP1 LOC112268065 FRAT1 ANKRD2 AVPI1 GOLGA7B GOLGA7B-DT R3HCC1L SLC25A28 ENSG00000260475 ABCC2 DNMBP-AS1
OLMALINC ENSG00000289301 PAX2 MRPL43 TWNK LZTS2 SFXN3 PDZD7 KAZALD1 ENSG00000288844 AL133387.1 FBXW4 AC010789.2 ELOVL3 NFKB2 FBXL15 ARL3 SFXN2 ENSG00000166272 RNU6-1231P RPS15AP29 PCGF6 ENSG00000273485 CALHM2 ENSG00000234699
NEURL1-AS1 AL121929.1 SH3PXD2A-AS1 STN1 ENSG00000289744 LOC102724351 SLK LINC02620 LINC01435 ENSG00000232728 XIAPP1 LOC105378482 SMC3 ENSG00000288938 MIR4295 HABP2 CASP7 CCDC186 MIR2110 TDRD1 LOC101927692 SHTN1 AC023283.1 SLC18A2-AS1 CACUL1
RPL17P36 MIR4681 RGS10 PLPP4 WDR11 WDR11-DT FGFR2 ATE1 ENSG00000226864 TACC2 DMBT1 AC068058.1 ENSG00000288757 CHST15 FAM53B AL731577.1 CTBP2 AL157888.1 FANK1-AS1 AL589787.2 PTPRE LOC124902559 MGMT C10orf143 PPP2R2D
